Organism: Aspergillus nidulans FGSC A4
Source: Gene Ontology annotations
Aspect: biological process
Evidence codes: IEA electronic annotation

Genes annotated directly (1):
- ANIA_03061 (AAA family ATPase VPS4): involved in, IEA

GO term: multivesicular body assembly
The aggregation, arrangement and bonding together of a set of components to form a multivesicular body, a type of late endosome in which regions of the limiting endosomal membrane invaginate to form internal vesicles; membrane proteins that enter the internal vesicles are sequestered from the cytoplasm.
Identifier: GO:0036258
Synonyms: multivesicular body biogenesis; MVB biogenesis; MVB formation
Parent terms: is a multivesicular body organization; is a organelle assembly
